microtubule cytoskeleton organization (GO:0000226)
Rattus norvegicus, miEAA, GO Annotations indirect mature

microRNAs (3):
rno-miR-139-5p, rno-miR-181d-3p, rno-miR-26a-5p
